Set: COLO-668
Species: Homo sapiens
Database: Harmonizome dataset COSMIC Cell Line Gene Mutation Profiles
Description: disease: carcinoma, oat cell (Cell Line Ontology, CLO_0002549)
Set type: cell line
Association: gene-cell line associations by mutation of gene in cell line
Measurement: gene mutation by data aggregation

Genes (730):
A1CF, ABCA12, ABCA13, ABCA7, ABCA8, ABCB11, ABCB4, ABCB7, ABCC2, ABCE1, ABHD3, ABLIM1, ABTB2, ACACB, ACADVL, ACAT2, ACIN1, ACTN4, ADAM33, ADAMTS12, ADAMTS14, ADAMTS20, ADAMTSL1, ADAMTSL4, ADARB2,
ADCY1, ADCY8, ADGRA3, ADH1B, AFF3, AFM, AFP, AGO4, AGXT2, AHCTF1, AHI1, AHNAK, AHNAK2, AKAP6, AKT2, ALPI, AMOTL1, ANKRD30B, ANKRD36C, ANKRD55, ANO7, ANOS1, ANPEP, AP2A1, APP,
ARHGAP29, ARHGAP9, ARHGEF26, ARHGEF4, ARL13B, ASCC3, ASIC5, ASPM, ATAD5, ATG4C, ATMIN, ATP13A4, ATP4A, ATP6V1G1, ATXN7L1, AVEN, B4GALT1, BCAS3, BCL11A, BCL11B, BCO2, BICDL2, BIVM, BLTP1, BMP2K,
BPNT2, BRCA2, BRIP1, BRPF3, BRWD1, BSN, BTN1A1, BTN3A3, C2CD2, C3, C7, CABS1, CACNA2D4, CACNG5, CALHM5, CALN1, CAMK1G, CAMTA2, CARD11, CCDC60, CCL8, CCNYL2, CD177, CD200R1, CDC6,
CDH10, CDH4, CDH8, CDK6, CEACAM18, CELSR1, CENPB, CENPE, CENPF, CENPI, CERT1, CFHR3, CFTR, CHD2, CHD6, CHD9, CHRM2, CHRM3, CHST8, CLCN3, CLCN6, CLEC17A, CLEC4E, CLSPN, CLTB,
CLYBL, CMPK1, CNNM1, CNOT1, CNTNAP3, COIL, COL11A1, COL11A2, COL20A1, COL4A2-AS2, COL4A4, COL4A6, COL5A3, COL6A1, COL7A1, COMMD9, COPS9, CPA4, CPD, CPLX3, CPXM2, CRACD, CSMD1, CSMD3, CTAG2,
CTNND1, CUX1, CXCR1, CYFIP2, CYP11B1, CYP27B1, CYP7B1, DAB2IP, DCAF8L1, DCDC1, DCHS2, DCT, DEFA4, DEPDC7, DHPS, DHX36, DIRAS2, DMD, DNA2, DNAH11, DNAH17, DNAH3, DNAH6, DNAH7, DNAJB2,
DNAJC2, DNAJC21, DRD5, DSEL, DSPP, DST, DUSP12, DYNC2LI1, DYNLT5, DYRK4, E2F2, EBF1, EBF2, EFEMP1, ELFN1, ELMOD1, ELP1, ENAM, EPHA3, ETFDH, EXD2, EXO1, EYA1, F8, FAM111A,
FAM131B, FAM135A, FAM171B, FAM50A, FANCM, FAT1, FBN1, FBP2, FBXL7, FBXO38, FCRL2, FER1L5, FH, FLG2, FLNC, FLT3, FN1, FOLH1, FOXD4L1, FOXJ3, FRAS1, FUBP3, GAB2, GALNT15, GALNT16,
GALNTL6, GARIN3, GATA5, GCC2, GCNT4, GEMIN4, GHR, GJB7, GK2, GLI3, GLIPR1L2, GP6, GPR141, GPR156, GPR174, GPR85, GRID2IP, GRIK3, GRIK4, GRK5, GRPR, GSR, GYPB, H1-4, HABP2,
HBS1L, HCN2, HCRTR2, HDAC9, HEATR5A, HELB, HELQ, HGSNAT, HIVEP1, HLA-C, HLA-DOA, HMGCLL1, HNRNPUL2, HOXD10, HPS6, HRNR, HSD17B6, HSPG2, IGFN1, IGSF21, IGSF3, IKZF1, IL11RA, IL16, IMPG1,
INPP5D, INSC, INTS6L, IQSEC3, IRS4, IRX6, ITGA4, ITGAV, ITIH6, JAG1, JCAD, JOSD1, KATNAL2, KATNIP, KCNH5, KCNH6, KCNIP1, KCNJ12, KCNK5, KCNN2, KCNT1, KCNV1, KCTD8, KCTD9P2, KDM6A,
KHNYN, KIAA1210, KIR3DL3, KLC1, KLHL1, KLHL33, KMT2C, KPNA7, KPRP, KRAS, KRT5, KRT8P11, KRTAP1-3, KRTAP4-2, L2HGDH, LAMA2, LAMA3, LARGE2, LAYN, LHFPL3, LMOD2, LPIN3, LRCH4, LRP1, LRP12,
LRP1B, LRP2, LRRC19, LRRC20, LRRC3, LRRC8E, LRRK2, LTA4H, LTBP1, LTBP4, LYPD2, MACF1, MAEA, MAGEC1, MAGEC3, MAMDC4, MAP2K3, MAP4, MAPK8IP1, MASP2, MATN2, MBTPS2, MC4R, MCF2L, MCTP2,
MDGA2, MDN1, MDP1, MED13, MELK, MICAL2, MIER2, MIOS, MMRN1, MMUT, MRGPRX1, MROH2B, MRPS31, MT1H, MT4, MTA3, MTMR7, MTUS2, MUC12, MUC16, MUC3A, MUC3B, MUC4, MYBPC3, MYF6,
MYH13, MYH14, MYLK4, MYO5B, MYO7A, NABP1, NAGPA, NALCN, NARF, NAV3, NBPF14, NCOA6, NDOR1, NDUFB7, NECAB2, NEFM, NEGR1, NEIL3, NEURL4, NIBAN3, NKAIN4, NKD2, NLRC3, NLRP12, NLRP4,
NOMO1, NOS1, NOTCH4, NOX1, NPAS4, NPC1L1, NPHS1, NPRL3, NRCAM, NRSN1, NSD3, NSUN4, NXF3, NXPH1, OBSCN, OR10H5, OR10P1, OR10Q1, OR2A42, OR2C3, OR2K2, OR2L8, OR2T33, OR2V1, OR2W3,
OR4A13P, OR4A16, OR4C15, OR51A7, OR51H1, OR5D14, OR5I1, OR5K3, OR5L1, OR8H2, OR8H3, OR8K3, OR9A4, OR9I1, OSBPL1A, OSGEPL1, OTOG, OTOGL, PAPOLG, PCBP3, PCDH17, PCDHA4, PCDHB10, PCDHB16, PCDHB6,
PCDHGA11, PCDHGA4, PCDHGC3, PCLO, PCNX3, PCSK1, PCSK7, PDCD4, PDE3A, PDGFD, PDGFRA, PEAK1, PEG3, PEX2, PFKFB2, PGD, PHF19, PHF2, PHF20, PHF20L1, PHKG2, PI15, PIK3C3, PIKFYVE, PKD1,
PKP1, PLAT, PLCB4, PLCE1, PLG, PLPP7, PNMA5, PNPLA1, POGZ, POLE, POLQ, POLR1F, POMT1, PORCN, POTEE, PPEF1, PPFIA2, PPP2R5B, PRAMEF1, PRKAB2, PRKCB, PRKD2, PROX1, PRPF4, PRRC2C,
PRRG3, PRRX2, PRUNE2, PRXL2B, PSG11, PSG9, PTGES2, PTK2, PTPN13, PTPN6, PTPRC, PTPRZ1, PXDN, PYGM, RAB14, RAD54L, RASIP1, RB1, RBBP6, RBM12, RCBTB1, RELN, RERE, REXO1, RGMB,
RGPD4, RGS4, RGS7, RNF10, RNF128, RNF19A, RNF208, RNF8, ROBO3, RPS6KA1, RTKN2, RUFY4, RYR3, S1PR1, SACK1H, SACS, SAGE1, SARAF, SASH3, SBNO1, SBNO2, SCUBE3, SEC14L5, SERPINA11, SERPINA4,
SETBP1, SETX, SF3B2, SGCD, SH3TC1, SHROOM3, SI, SIGLEC12, SIGLEC8, SIRPB1, SIRPD, SIRT4, SIX6, SLAMF7, SLC16A5, SLC19A2, SLC25A32, SLC25A44, SLC25A48, SLC35F1, SLC35G2, SLC38A2, SLC4A3, SLC6A18, SLC6A3,
SLC75A1, SLC7A13, SLCO5A1, SLFN11, SLITRK1, SLX4, SMC5, SMG1, SNAI2, SNAP91, SNRPA, SNX11, SORBS2, SPAG11A, SPAG11B, SPAM1, SPATA4, SPHKAP, SPIRE1, SPRY2, SPTA1, SPTB, SPTBN2, SRGAP1, SRSF4,
SSX2IP, ST6GALNAC3, ST6GALNAC5, STEAP1, STK33, STMN2, STON2, STRADB, SUPT5H, SUZ12, SYNCRIP, SYNE1, TAAR6, TACC3, TAF1L, TAF5L, TARS1, TAS2R60, TBC1D13, TCF20, TDRD12, TEKT3, TEP1, TEX38, TFEC,
TGM5, TGM6, TGOLN2, THBS2, THOC6, THSD7A, THSD7B, TIMM13, TINAG, TLR4, TLR6, TMC7, TMEM131, TMEM132D, TMEM176A, TMEM185A, TMEM43, TMEM63A, TMTC4, TNFRSF11A, TNFSF9, TNS3, TNXB, TOP2A, TP53,
TPO, TPP2, TPST1, TPTE, TPTE2, TRAF3IP3, TREH, TRIM29, TRIM37, TRIM58, TRPC4, TSHZ1, TSHZ3, TSR2, TTC28, TTN, UBAC1, UBFD1, UNC13A, UNC13B, UNC5C, UNC80, UNG, URB2, USH2A,
USP10, USP39, USP46, VAC14, VARS1, VGLL3, VMA22, VPS37D, VWA3A, VWA8, WBP4, WDR53, WDR64, WWC1, XKR4, XKR6, XRRA1, YTHDC1, YTHDF3, ZBTB33, ZBTB37, ZC3H12B, ZC3H6, ZCCHC14, ZDHHC5,
ZDHHC9, ZEB2, ZFP82, ZFR2, ZIM2, ZKSCAN5, ZNF2, ZNF205, ZNF208, ZNF292, ZNF304, ZNF350, ZNF385B, ZNF423, ZNF479, ZNF506, ZNF516, ZNF528, ZNF594, ZNF618, ZNF646, ZNF724, ZNF786, ZNF805, ZNF808,
ZNF99, ZP4, ZRSR2, ZSCAN4, ZSWIM5
